Organism: Homo sapiens
Source: Enrichr library Rummagene signatures
Set type: gene sets mined from supplementary tables of open-access papers
Resource: https://rummagene.com/

Labelled up (39):
CAPZA1, PLS3, CAPZB, GMFG, ITGB2, ARPC2, FN1, CAP1, ACTR2, CAPG, GAPDH, ANXA1, H1-1, TUBA4A, TUBB4B, VASP, FERMT3, ARPC1B, HMGB1, HNRNPK, PFN1, ACTR3, ACTN1, HSP90AA4P, UBA1,
ACTN4, HRG, PLS1, ACTA1, VPS35, VIM, ARPC3, TMSB4X, CORO1A, MYH10, RAC2, HSP90AA1, ARHGDIB, WDR1

Gene set: PMC6825138-41598 2019 52063 MOESM1 ESM.xlsx-8 STRING BP Up-Gene Names
Study: PMC6825138
